GO term: acyl binding
Species: Caenorhabditis elegans
Database: Gene Ontology annotations
Description: Binding to an acyl group, any group formally derived by removal of the hydroxyl group from the acid function of a carboxylic acid.
Identifier: GO:0000035
Parent terms: is a small molecule binding
Aspect: molecular function
Evidence codes: IBA biological aspect of ancestor

Genes annotated directly (2):
- ndab-1 (Acyl carrier protein): enables, IBA
- ndab-2 (Acyl carrier protein): enables, IBA
